SOX30
Homo sapiens, Harmonizome dataset Pathway Commons Protein-Protein Interactions

SRY (sex determining region Y)-box 30. This gene encodes a member of the SOX (SRY-related HMG-box) family of transcription factors involved in the regulation of embryonic development and in the determination of the cell fate. The encoded protein acts as a transcriptional regulator when present in a complex with other proteins. It can activate p53 transcription to promote tumor cell apoptosis in lung cancer. The protein may be involved in the differentiation of developing male germ cells. Alternative splicing of this gene results in multiple transcript variants. A related pseudogene has been identified on chromosome 5. [provided by RefSeq, Apr 2015] (NCBI Entrez Gene Database, 11063)

Link: http://www.ncbi.nlm.nih.gov/gene/11063
Set type: interacting protein
Association: protein-protein associations from low-throughput or high-throughput protein-protein interaction data
Measurement: association by data aggregation

Genes (14):
- FBXO38 (F-box protein 38)
- NUDT3 (nudix hydrolase 3)
- PAXIP1 (PAX interacting protein 1)
- CFAP206 (cilia and flagella associated protein 206)
- KIFC3 (kinesin family member C3)
- BRCA1 (BRCA1 DNA repair associated)
- NME1 (NME/NM23 nucleoside diphosphate kinase 1)
- GP2 (glycoprotein 2)
- DCAF4 (DDB1 and CUL4 associated factor 4)
- CUL5 (cullin 5)
- DDX56 (DEAD-box helicase 56)
- TRAF2 (TNF receptor associated factor 2)
- BAMBI (BMP and activin membrane bound inhibitor)
- GNAI3 (G protein subunit alpha i3)
